Compound: PD218388
Species: Homo sapiens
Database: Probes & Drugs

Targets (11):
- CHRNA5 (cholinergic receptor nicotinic alpha 5 subunit): biochemical pActivity 5.06
- CHRNB2 (cholinergic receptor nicotinic beta 2 subunit): biochemical pActivity 5.06
- CHRNA9 (cholinergic receptor nicotinic alpha 9 subunit): biochemical pActivity 5.06
- CHRNB4 (cholinergic receptor nicotinic beta 4 subunit): biochemical pActivity 5.06
- CHRNA6 (cholinergic receptor nicotinic alpha 6 subunit): biochemical pActivity 5.06
- CHRNA4 (cholinergic receptor nicotinic alpha 4 subunit): biochemical pActivity 5.06
- CHRNA10 (cholinergic receptor nicotinic alpha 10 subunit): biochemical pActivity 5.06
- CHRNA3 (cholinergic receptor nicotinic alpha 3 subunit): biochemical pActivity 5.06
- CHRNA7 (cholinergic receptor nicotinic alpha 7 subunit): biochemical pActivity 5.06
- CHRNB3 (cholinergic receptor nicotinic beta 3 subunit): biochemical pActivity 5.06
- CHRNA2 (cholinergic receptor nicotinic alpha 2 subunit): biochemical pActivity 5.06
